Organism: Homo sapiens
Source: DisGeNET, all sources
Class: Disease or Syndrome

Score 0.3 or more (4):
MEN1 CDC73 CASR GCM2

Score below 0.1, mostly text-mined (6):
RET, CDKN1B, HPT, CCND1, EZH2, PTH

Disease: Familial Isolated Hyperparathyroidism
UMLS: C4551961
